Organism: Gallus gallus
Source: Gene Ontology annotations
Aspect: biological process
Evidence codes: IEA electronic annotation

Genes annotated directly: involved in, IEA (9):
- AARS2 (alanyl-tRNA synthetase 2, mitochondrial)
- ENPP3 (ectonucleotide pyrophosphatase/phosphodiesterase 3)
- LYPLAL1 (lysophospholipase like 1)
- PARP1 (poly(ADP-ribose) polymerase 1)
- PCBP2 (poly(rC) binding protein 2)
- PRKDC (protein kinase, DNA-activated, catalytic polypeptide)
- PRMT5 (protein arginine methyltransferase 5)
- SMPDL3A (sphingomyelin phosphodiesterase acid like 3A)
- ZDHHC18 (zinc finger, DHHC-type containing 18)

GO term: negative regulation of cGAS/STING signaling pathway
Any process that stops, prevents or reduces the frequency, rate or extent of cGAS/STING signaling pathway.
Identifier: GO:0160049
Parent terms: is a negative regulation of cytoplasmic pattern recognition receptor signaling pathway
Regulates: negatively regulates cGAS/STING signaling pathway
